ITFG2 (Homo sapiens): relations recorded in MSigDB transcription factor motif sets

ITFG2 has its expression controlled by ATF2; CREB1; E4F1.